Organism: Rattus norvegicus
Source: Gene Ontology annotations
Aspect: biological process
Evidence codes: ISO sequence orthology

Genes annotated directly (1):
- Gnas (GNAS complex locus): acts upstream of or within, ISO

Further genes annotated to more specific terms (4):
- Cyp27b1 (cytochrome P450, family 27, subfamily b, polypeptide 1)
- Fgfr4 (fibroblast growth factor receptor 4)
- Fgfr1 (Fibroblast growth factor receptor 1)
- Vdr (vitamin D receptor)

GO term: regulation of parathyroid hormone secretion
Any process that modulates the frequency, rate or extent of parathyroid hormone secretion.
Identifier: GO:2000828
Synonyms: regulation of parathormone secretion; regulation of parathyrin secretion; regulation of PTH secretion
Parent terms: is a regulation of endocrine process; is a regulation of hormone secretion
Regulates: regulates parathyroid hormone secretion
Child terms with annotated genes: positive regulation of parathyroid hormone secretion (4)
